Organism: Mus musculus
Source: miEAA, NPInter precursor

microRNAs (1):
- mmu-mir-125a

microRNA set: NONMMUG011873
